GO term: dipeptidyl-peptidase activity
Species: Candida tropicalis MYA-3404
Database: Gene Ontology annotations
Description: Catalysis of the hydrolysis of N-terminal dipeptides from a polypeptide chain.
Identifier: GO:0008239
Parent terms: is a exopeptidase activity
Aspect: molecular function
Evidence codes: IEA electronic annotation

Genes annotated directly (1):
- CTRG_05410 (dipeptidyl-peptidase III): enables, IEA
